Transcription factor: ZNF251 (zinc finger protein 251)
Species: Homo sapiens
Database: ChEA3 tissue library, innate immunity
Content: genes co-expressed with the factor in samples of this tissue

Co-expressed genes (300):
ZNF197, SLC35E2B, HP1BP3, HERC2P2, ZMYM3, FOXK1, FGD1, SNX32, NEXMIF, RBM6, TEKT2, CBFA2T2, DACH2, SRSF5, DDX17, GIGYF2, GON4L, ANKMY2, SOSTDC1, ZNF776, ASTN1, R3HDM2, GCC2, KIAA0319L, HERC2,
TMEM231, GOLGB1, PLEKHA8, MYT1, ZNF418, CLASP1, SPTAN1, SMARCA2, SRSF8, SLC25A36, SNAPC3, ASAP3, ELAPOR2, IMPACT, ZNF696, ARHGEF7, CAPRIN2, ZFP90, SCAPER, NR2C2, BBX, RALGPS1, GRM3, ADD1, CCDC14,
IPO9, ZKSCAN1, FTO, BACE1, ABLIM1, MTCL2, SCN1A, TP53BP1, ANO8, PHF3, SF3B1, PCMTD2, CYTH2, TTBK2, NFE2L1, KLHL35, PRPF40B, FBXW2, SLC30A9, PKD1, KSR1, PIK3R2, EIF4G3, NPIPA1, CREBZF,
TPR, CNOT12, KDM3B, EIF4EBP2, BBS2, ZNF558, AKAP9, DDX42, BCR, RPRD1A, ARHGAP35, CSDE1, SOCS7, ZNF441, HLTF, NONO, SMARCC2, VGLL4, EXD2, ZNF292, KDM3A, HACE1, IFT172, RNF20, TMCC1,
STK36, CLSTN1, HERC2P9, CBR4, ZMYM2, OGA, MAP2K5, ZC3H14, ABL1, G3BP2, CHD6, ZNF385D, NSD3, PRKAB2, ZNF638, WDR19, GFPT1, MSL1, HECTD4, CASC3, H1-0, TNRC6B, PRRC2B, TUBG2, SUDS3,
ZBTB44, PCDHB14, PHF21A, TASOR, PPM1B, NAA40, DAG1, NUMA1, LIX1L, MINDY2, PAQR3, PJA2, PTPRA, PLXNA3, ZNF559-ZNF177, ANKIB1, NF1, PIP4K2B, PCDH9, RAB11FIP3, ARHGEF9, IFT140, AHSA2P, TOP2B, CROCC,
SPECC1L, PNISR, TLCD5, CUL7, DHX40, RALGPS2, BTRC, GOLGA8A, PLCG1, C22orf46P, SETBP1, ZNF594, FAM168A, GOLGA2P7, FAN1, AMOTL1, SCRN3, TCF3, ZC3H6, CEP97, AP2B1, LANCL1, UBXN2B, AARS1, MTA3,
CASTOR3P, KMT2A, SREBF2, KLC4, ARHGAP32, IDS, NKTR, ZNF160, RNF157, ABCA3, ALKBH5, ZNF334, TRAK1, UNC119B, PCGF2, ZNF664, PPP2R5B, CDKN1B, KDM4B, CDK19, ATRX, BEX2, CHD3, UBE3A, KAT6B,
TAF1, COPG2, CLCC1, KLHDC2, ZRANB1, IK, KTN1, CLSTN3, ZNF404, SUCO, SLC39A6, SANBR, GPHN, KIAA1958, RERE, DDHD2, AP3B2, SIRT3, ZFP30, TBC1D24, BOD1L1, GPR173, VPS13D, DENND5B, TTC3,
CCPG1, PCBP4, CTIF, ZNF623, PTK7, EPN2, CDC42BPB, STAU2, TYW1, ASAP2, SEMA6C, MAP4, DRAXIN, YEATS2, RBM5, SERINC3, FBXW8, ZSCAN18, ZNF445, CEP290, RNF38, DPY19L4, USP48, KLC2, ANKFN1,
MYO6, ANKS1A, SETD5, ENTPD4, CLCN3, ZFTA, KAZN, SEPTIN7, SIPA1L2, USP33, PROS1, ROBO3, NEK1, ATP2B4, ANKRD26, UACA, EID1, ERC1, ZFYVE9, USP22, DZIP3, ZYG11B, GPR12, MKRN1, EIF4B,
ZNF780B, NGEF, RANBP6, BBS1, HCN3, PRKAR2B, RNF40, ZEB1, ARHGEF4, LRP8, TPPP, YPEL1, DYNC1H1, ZBTB18, EVI5L, LSM14A, PPFIA3, STMN3, OBSL1, ZMAT3, PTPRM, TNKS, RCBTB1, CFL2, SKI
